# PMC2776915__F1

Organism: Homo sapiens
Source: Harmonizome dataset PFOCR Pathway Figure Associations 2024
Set type: pathway
Association: protein-pathway associations extracted from figures in published literature
Measurement: association by literature curation

A genetic model for sex determination, controlled by a balance of antagonistic pathways (Pathway Figure Optical Character Recognition, )

Genes (8):
- CTNNB1 (catenin beta 1)
- FGF9 (fibroblast growth factor 9)
- FOXI2 (forkhead box I2)
- FOXL2 (forkhead box L2)
- RSPO1 (R-spondin 1)
- SOX9 (SRY-box transcription factor 9)
- SRY (sex determining region Y)
- WNT4 (Wnt family member 4)

Study: PMC2776915
Link: https://pfocr.wikipathways.org/figures/PMC2776915__F1.html
